hydroxyisourate hydrolase activity
Escherichia coli K-12, Gene Ontology annotations

Catalysis of the reaction: 5-hydroxyisourate + H2O = 5-hydroxy-2-oxo-4-ureido-2,5-dihydro-1H-imidazole-5-carboxylate + H+.

Identifier: GO:0033971
Parent terms: is a hydrolase activity, acting on carbon-nitrogen (but not peptide) bonds, in cyclic amides
Aspect: molecular function
Evidence codes: IDA direct assay; IEA electronic annotation

Genes annotated directly (1):
- hiuH (hydroxyisourate hydrolase/transthyretin-related protein): enables, IDA PMID:16098976; IEA
